Congenital hip dysplasia and deformity
Homo sapiens, Enrichr library PheWeb 2019

Set type: genes mapped to variants associated with a trait
Resource: http://pheweb.sph.umich.edu/

Genes (21):
ABCA1 AL445989.1 AMPH CCDC3 CIMIP1 EBF2 FRZB GOLGA4 GZMB NKX6-1 NPY5R OBP2B SLC35F4 SLC39A11 ST3GAL1 SYT4 TBC1D1 TCERG1L TIPRL TJP1 TMPRSS15
